Organism: Rattus norvegicus
Source: Rat Genome Database disease ontology annotations
Evidence codes: ISO sequence orthology

Genes annotated directly (1):
- Homer2 (homer scaffold protein 2): ISO from OMIM; ISO from ClinVar PMID:25741868

Disease: autosomal dominant nonsyndromic deafness 68
An autosomal dominant nonsyndromic deafness that has material basis in mutation in the HOMER2 gene on chromosome 15q25.
Identifier: DOID:0110589
Synonyms: autosomal dominant deafness 68; AUTOSOMAL DOMINANT NONSYNDROMIC HEARING LOSS 68; DFNA68; HOMER2-related condition
Parent terms: is a autosomal dominant nonsyndromic deafness
